Organism: Caenorhabditis elegans
Source: Alliance of Genome Resources disease annotations
Evidence codes: IEA electronic annotation

Associated genes (1):
- ceh-14 (LIM/homeobox protein ceh-14): implicated via orthology, IEA based on LHX4 (Hsa)

Disease: combined pituitary hormone deficiency 4
A combined pituitary hormone deficiency that has material basis in heterozygous mutation in the LHX4 gene on chromosome 1q25.
Identifier: DOID:0061017
Synonyms: combined pituitary hormone deficiency with or without cerebellar defects; CPHD4; LHX4-RELATED CONDITION; short stature, pituitary and cerebellar defects, and small sella turcica; short stature-pituitary and cerebellar defects-small sella turcica syndrome
Parent terms: is a autosomal dominant disease; is a Multiple Abnormalities; is a combined pituitary hormone deficiency
